# PMC7695927-mmc2.xlsx-ST7-Up-Down most-Up-regulated Protein-Coding Genes In 7 Samples

Organism: Homo sapiens
Source: Enrichr library Rummagene signatures
Set type: gene sets mined from supplementary tables of open-access papers
Resource: https://rummagene.com/

Labelled up (142):
- ANAPC11 (anaphase promoting complex subunit 11)
- CLCC1 (chloride channel CLIC like 1)
- SRCAP (Snf2 related CREBBP activator protein)
- DAG1 (dystroglycan 1)
- CHI3L1 (chitinase 3 like 1)
- TTYH3 (tweety family member 3)
- JADE3 (jade family PHD finger 3)
- FDX2 (ferredoxin 2)
- ADGRE5 (adhesion G protein-coupled receptor E5)
- TAMM41 (TAM41 mitochondrial translocator assembly and maintenance homolog)
- NR2C1 (nuclear receptor subfamily 2 group C member 1)
- ENOX2 (ecto-NOX disulfide-thiol exchanger 2)
- AURKA (aurora kinase A)
- MEST (mesoderm specific transcript)
- MME (membrane metalloendopeptidase)
- BPNT1 (3'(2'), 5'-bisphosphate nucleotidase 1)
- MTA2 (metastasis associated 1 family member 2)
- DGKQ (diacylglycerol kinase theta)
- RACK1 (receptor for activated C kinase 1)
- ARFGAP2 (ARF GTPase activating protein 2)
- ANP32CP (acidic nuclear phosphoprotein 32 family member C, pseudogene)
- CSGALNACT1 (chondroitin sulfate N-acetylgalactosaminyltransferase 1)
- NOTUM (notum, palmitoleoyl-protein carboxylesterase)
- SEC13 (SEC13 homolog, nuclear pore and COPII component)
- CNOT2 (CCR4-NOT transcription complex subunit 2)
- SNRPD2 (small nuclear ribonucleoprotein D2 polypeptide)
- CFI (complement factor I)
- KCNC4 (potassium voltage-gated channel subfamily C member 4)
- GNB2 (G protein subunit beta 2)
- MMP7 (matrix metallopeptidase 7)
- DIS3L (DIS3 like exosome 3'-5' exoribonuclease)
- DSG3 (desmoglein 3)
- HEATR5B (HEAT repeat containing 5B)
- SPOCD1 (SPOC domain containing 1)
- MAP1A (microtubule associated protein 1A)
- WNT5A (Wnt family member 5A)
- TCF12 (transcription factor 12)
- LIN54 (lin-54 DREAM MuvB core complex component)
- ANP32A (acidic nuclear phosphoprotein 32 family member A)
- FAP (fibroblast activation protein alpha)
- TOP1MT (DNA topoisomerase I mitochondrial)
- RUVBL2 (RuvB like AAA ATPase 2)
- EIF3CL (eukaryotic translation initiation factor 3 subunit C like)
- AQP9 (aquaporin 9)
- WDR90 (WD repeat domain 90)
- MEN1 (menin 1)
- ALDOA (aldolase, fructose-bisphosphate A)
- SH3TC2 (SH3 domain and tetratricopeptide repeats 2)
- EFTUD2 (elongation factor Tu GTP binding domain containing 2)
- ZBTB10 (zinc finger and BTB domain containing 10)
- PLEKHG5 (pleckstrin homology and RhoGEF domain containing G5)
- SLC16A4 (solute carrier family 16 member 4)
- ACAN (aggrecan)
- COBLL1 (cordon-bleu WH2 repeat protein like 1)
- RPS6KL1 (ribosomal protein S6 kinase like 1)
- DPH2 (diphthamide biosynthesis 2)
- SOX4 (SRY-box transcription factor 4)
- TRNT1 (tRNA nucleotidyl transferase 1)
- KRT80 (keratin 80)
- IRAG1 (inositol 1,4,5-triphosphate receptor associated 1)
- FZD6 (frizzled class receptor 6)
- NME1 (NME/NM23 nucleoside diphosphate kinase 1)
- JUN (Jun proto-oncogene, AP-1 transcription factor subunit)
- LRP8 (LDL receptor related protein 8)
- CHD8 (chromodomain helicase DNA binding protein 8)
- SOD2 (superoxide dismutase 2)
- INO80 (INO80 complex ATPase subunit)
- SCN9A (sodium voltage-gated channel alpha subunit 9)
- HELQ (helicase, POLQ like)
- APOBEC1 (apolipoprotein B mRNA editing enzyme catalytic subunit 1)
- CHIC1 (cysteine rich hydrophobic domain 1)
- UBE2D2 (ubiquitin conjugating enzyme E2 D2)
- LRCH1 (leucine rich repeats and calponin homology domain containing 1)
- COL11A1 (collagen type XI alpha 1 chain)
- ETV4 (ETS variant transcription factor 4)
- MASTL (microtubule associated serine/threonine kinase like)
- ORC1 (origin recognition complex subunit 1)
- MOAP1 (modulator of apoptosis 1)
- ARHGEF40 (Rho guanine nucleotide exchange factor 40)
- RPL7 (ribosomal protein L7)
- MCM10 (minichromosome maintenance 10 replication initiation factor)
- SLCO3A1 (solute carrier organic anion transporter family member 3A1)
- TNS2 (tensin 2)
- TIMM50 (translocase of inner mitochondrial membrane 50)
- IPO5 (importin 5)
- ARVCF (ARVCF delta catenin family member)
- NDUFA13 (NADH:ubiquinone oxidoreductase subunit A13)
- PSPH (phosphoserine phosphatase)
- PLEKHG4 (pleckstrin homology and RhoGEF domain containing G4)
- TNFSF11 (TNF superfamily member 11)
- DSC3 (desmocollin 3)
- NEK11 (NIMA related kinase 11)
- SLC9B2 (solute carrier family 9 member B2)
- NLN (neurolysin)
- ZNF202 (zinc finger protein 202)
- PARPBP (PARP1 binding protein)
- IGF2 (insulin like growth factor 2)
- CGREF1 (cell growth regulator with EF-hand domain 1)
- KLC4 (kinesin light chain 4)
- STT3A (STT3 oligosaccharyltransferase complex catalytic subunit A)
- MPG (N-methylpurine DNA glycosylase)
- BRCA1 (BRCA1 DNA repair associated)
- EIF3C (eukaryotic translation initiation factor 3 subunit C)
- DGKZ (diacylglycerol kinase zeta)
- EVA1A (eva-1 homolog A, regulator of programmed cell death)
- SGCD (sarcoglycan delta)
- WDR62 (WD repeat domain 62)
- NEB (nebulin)
- SENP1 (SUMO specific peptidase 1)
- GPRASP1 (G protein-coupled receptor associated sorting protein 1)
- CTSH (cathepsin H)
- ADGRE2 (adhesion G protein-coupled receptor E2)
- IPO4 (importin 4)
- COXFA4 (cytochrome c oxidase associated subunit FA4)
- NLRC4 (NLR family CARD domain containing 4)
- PTK7 (protein tyrosine kinase 7 (inactive))
- GMPS (guanosine monophosphate synthase)
- EIF4G1 (eukaryotic translation initiation factor 4 gamma 1)
- HYAL2 (hyaluronidase 2)
- ASH1L (ASH1 like histone lysine methyltransferase)
- CSF3R (colony stimulating factor 3 receptor)
- ME1 (malic enzyme 1)
- CEP135 (centrosomal protein 135)
- DNMT3B (DNA methyltransferase 3 beta)
- MYCBP (MYC binding protein)
- TGFBI (transforming growth factor beta induced)
- TGFBR1 (transforming growth factor beta receptor 1)
- DYSF (dysferlin)
- WNT2 (Wnt family member 2)
- KIAA1549L (KIAA1549 like)
- METTL13 (methyltransferase 13, eEF1A N-terminus and K55)
- LMLN (leishmanolysin like peptidase)
- CELSR3 (cadherin EGF LAG seven-pass G-type receptor 3)
- ASB9 (ankyrin repeat and SOCS box containing 9)
- FGR (FGR proto-oncogene, Src family tyrosine kinase)
- SLC4A11 (solute carrier family 4 member 11)
- SLC3A2 (solute carrier family 3 member 2)
- SIL1 (SIL1 nucleotide exchange factor)
- CDH24 (cadherin 24)
- SEC16A (SEC16 homolog A, endoplasmic reticulum export factor)
- UBA52 (ubiquitin A-52 residue ribosomal protein fusion product 1)
- CEMIP (cell migration inducing hyaluronidase 1)

Study: PMC7695927
